Transcription factor: ZC3H8 (zinc finger CCCH-type containing 8)
Species: Homo sapiens
Database: ChEA3 tissue library, upper GI
Content: genes co-expressed with the factor in samples of this tissue

Co-expressed genes (300):
CACNA1A, RP11-325O24.5, PRRG3, CCDC122, NPM1P40, CDH7, CCDC169, ZNF70, TIMM50, SCYL3, HNRNPA1P54, CTD-2062F14.2, DCD, GABBR2, SCIN, PPM1N, ZNF397, SINHCAFP3, SDC3, SAG, RP11-749H20.3, PCDHB1, REXO1L1P, MAB21L3, EFR3B,
CNTLN, RP11-113I24.1, ASB3, SYT14, KLHL34, LMOD3, LCMT2, PDGFA, TOX4, ZNF280B, AC109486.1, AC006509.7, FBXL18, PARD6B, DPPA4, TTC7B, L2HGDH, ZNF268, MRPS23, REL, HEPACAM, SSH1, USP8, ZNHIT1, RGS12,
RPGRIP1, RP11-290O12.1, RIC8B, MTHFD2P1, CHST5, CARD8, KCNJ3, GPM6A, PLD5, GDPGP1, PGBD4, RP11-229P13.2, OPHN1, GBP1P1, TXN2, GPR85, SPATA17, KLLN, SLX4IP, ZNF26, PLA2G4C, CYP46A1, BCDIN3D, PTGIR, MIXL1,
MYOG, UBE2W, RP11-24B13.2, ADAMTSL3, IREB2, SCD5, XAF1, TTC39C, GSTM3, FAM107A, SLC60A2P1, MSR1, FSIP2, KLHL7, DCUN1D3, MMAB, MIA2, MAFF, SRGAP2B, CAMK2B, FADS3, RP11-574M7.1, RNASEH2B, SLC3A1, POLR1C,
BICC1, WIPF3, HMGN1P14, TPH1, SRGAP1, SHOX, RP11-93O17.2, SLFN12L, NCALD, TRABD2A, SLC2A4, NABP1, CHST12, OSBPL6, CPEB1, SLC24A2, TRIM41, NTNG1, GPR137C, PCDHA4, COL8A1, SULT1A1, HLA-DQA1, RDH11, AC008914.1,
RP11-484L7.1, RIC3, RP11-354K4.1, MED19, ADH4, PLCE1, RIT1, FGF23, TMEM106B, FOXP1, TMEM212, ORC6, WDPCP, FCRL5, ATP5F1A, HSPA4, CDH6, ZNF688, GCNT4, RPS6KA5, CLN3, AC008810.1, AL135745.1, BTBD9, ZNF426,
LCLAT1, TMEM45A, WNT3, PLEKHA3, POTEC, RP11-38O23.4, GNRHR2, UBTFL9, CYSLTR1, GTF2IP13, SLC35E3, TMTC3, RILPL1, SRD5A1, CD47, TFPI, SLC13A5, FGF12, SENP2, CFAP69, SPATA6L, APOOL, ZNF7, LRTM1, NEUROD2,
ARHGEF26, RP11-628J14.1, MTO1, GJD2, FBXO15, ASTN2, BTN3A2, PCNX2, SPP2, ATAD3C, MTND1P23, KLRD1, FGF8, KARS1P3, ME2, SLC30A7, C2CD3, CNKSR2, NR6A1, PCDHGA10, CCNI2, YIPF4, IGHVII-30-43, ZBTB20, CDIN1,
INTU, TRAPPC3L, RP11-179A10.2, TBC1D8B, SOCS2, TNFRSF13C, RP5-994D16.11, MINAR2, NEDD4, RP11-617J18.1, PPM1K, NOPCHAP1, GRIN2A, TBC1D7, ZNF506, MIER1, REX1BD, PARP15, PPARA, SIX3, OR9Q1, ZSWIM1, RPS4XP5, UBXN6, CLN5,
TTLL5, MIPOL1, MIMS1, SPATA4, RPS6P7, ZNF83, AC008132.13, CFAP54, DPP6, ADAM32, ZC3H11D, SPTLC3, KIR3DX1, RP11-694O4.1, LPAL2, SOX11, GRAMD4P3, B3GAT2, SFI1, BTBD7P1, SCLY, IL5RA, MTRFR, MLLT3, ZNF121,
ZNF224, SHISA9, AC073476.1, TTC19, AVL9, HNRNPA1P40, SLITRK2, AC073055.2, SPG7, AC009060.1, PSG2, TCTN1, CUL4AP1, RP11-111M22.2, ZNF414, ZNF527, AF111168.1, RP5-928E24.4, MOSPD2, RP3-428A13.1, AP002962.1, BROX, CRB1, CNNM2, TFDP2,
NMD3, RP11-126M14.1, LRAT, ARID3A, ADAM17, RP11-217O12.1, KAT7, CCL5, RPAP2, CADPS, ANK3, USF1, ZNG1A, RP4-569D19.5, C2orf66, LRRC69, ZNF302, ZBTB8B, SENP5, AL023875.1, FAM111B, PIAS2, TRIM72, APOBEC3D, RPS14P4
